Organism: Homo sapiens
Source: DisGeNET, all sources
Class: Finding

Score 0.1 to 0.3 (8):
- DKC1 (dyskerin pseudouridine synthase 1)
- EFNB1 (ephrin B1)
- ERCC2 (ERCC excision repair 2, TFIIH core complex helicase subunit)
- ERCC3 (ERCC excision repair 3, TFIIH core complex helicase subunit)
- GTF2E2 (general transcription factor IIE subunit 2)
- RNF113A (ring finger protein 113A)
- MPLKIP (M-phase specific PLK1 interacting protein)
- GTF2H5 (general transcription factor IIH subunit 5)

Disease: Longitudinal split nail
UMLS: C0263530
